Organism: Homo sapiens
Source: ChEA3, ENCODE ChIP-seq library
Content: genes bound by the factor in one ENCODE ChIP-seq experiment

Putative targets (2029):
AAAS, AAMP, AANAT, AARS2, ABCA15P, ABCA17P, ABCA2, ABCA3, ABCA7, ABCC10, ABCC3, ABCD2, ABCD4, ABCE1, ABHD3, ABHD5, ABHD6, ABHD8, ABI1, ABLIM3, ABR, ACAT1, ACBD5, ACBD6, ACBD7,
ACCS, ACER2, ACKR3, ACOT13, ACOT4, ACSL6, ACTA2, ACTL10, ACTL8, ACTR3C, ACYP2, ADAM17, ADAM22, ADAMTS17, ADAP1, ADCK5, ADD2, ADGRG3, ADPRS, ADSS2, AFF1, AFMID, AGAP2, AGAP2-AS1, AGBL3,
AGFG1, AGO1, AHCY, AHCYL1, AKAP1, AKR1B1, ALAD, ALCAM, ALDH3A2, ALDH5A1, ALG10, ALG13, ALG5, ALKBH2, ALKBH4, ALKBH5, ALOXE3, ANAPC2, ANKFY1, ANKIB1, ANKRD10, ANKRD17, ANKRD18DP, ANKRD2, ANKRD20A5P,
ANKRD31, ANKRD39, ANKRD44, ANKRD46, ANKRD52, ANKRD6, ANKRD63, ANO6, ANP32B, ANTXR1, ANXA2P2, ANXA7, AOX1, AP1S3, AP2A2, AP4B1, AP4E1, APBA3, APBB2, APC, API5, APOBEC3C, APOBEC3F, APOO, AQR,
ARB2A, ARCN1, ARF4, ARF6, ARG2, ARHGAP11A, ARHGAP22, ARHGDIA, ARHGEF18, ARID3A, ARIH2, ARL2, ARL2-SNX15, ARL4A, ARL8B, ARMC5, ARPC3, ARPP19, ARSA, ARV1, ASB6, ASB8, ASF1A, ASNSD1, ATAD1,
ATAD2B, ATG16L1, ATL3, ATM, ATMIN, ATN1, ATOX1, ATP12A, ATP5ME, ATP5MK, ATP6V0B, ATP6V0D1, ATP6V0E2, ATP6V1D, ATP6V1G1, ATP6V1G2, ATP7A, ATXN1, ATXN3, ATXN7L1, AXDND1, AXIN1, AZI2, B3GALT4, B3GLCT,
B4GALNT1, B4GALT1, BACE2, BAG1, BAIAP2, BAK1, BARX2, BATF2, BAX, BBS5, BCAR3, BCAS4, BCAT2, BCL2L1, BCL7C, BCR, BCRP2, BDH2, BDNF-AS, BECN1, BEND3, BICDL3P, BICRA, BIK, BIRC2,
BIRC3, BLM, BLOC1S5, BLOC1S5-TXNDC5, BMP1, BMPER, BNIP1, BNIP3L, BOD1L1, BOLA3, BOLA3-DT, BOLL, BORCS5, BPGM, BPTF, BRD7, BTBD1, BTBD17, BTBD18, BTBD7, BTC, BTD, BTN2A2, BYSL, C1GALT1,
C1QBP, C1QL4, C1R, C1RL, C1RL-AS1, C2CD3, C2CD4A, C5AR1, CA13, CAB39, CAB39L, CABP1, CACNG7, CAD, CADM1, CALB2, CALCOCO2, CALCRL, CALHM2, CALHM5, CAMK2D, CAMK4, CAMLG, CAMTA2, CAND1,
CAPN1, CARM1, CARS2, CASD1, CASP10, CASP2, CASP3, CASP7, CASTOR3P, CATSPER4, CATSPERD, CATSPERG, CAV1, CBLN2, CCBE1, CCDC127, CCDC142, CCDC144A, CCDC144CP, CCDC149, CCDC163, CCDC59, CCDC6, CCDC63, CCDC69,
CCDC7, CCDC83, CCDC87, CCDC88A, CCDC90B, CCL23, CCNB1, CCND1, CCNJ, CCR1, CCT4, CCZ1, CCZ1B, CD1D, CD274, CD300A, CD55, CD80, CD82, CD8A, CDC123, CDC25B, CDC27, CDC37L1, CDC42BPG,
CDC42SE1, CDC73, CDCA8, CDH2, CDK11A, CDK11B, CDK13, CDK17, CDKN2A, CDKN2B-AS1, CDS2, CEBPA, CEBPB, CELF1, CEMIP, CEP104, CEP120, CEP135, CEP192, CEP57L1, CERCAM, CERKL, CES3, CETN4P, CFAP251,
CFAP58, CGB1, CGB2, CGRRF1, CHAC1, CHAC2, CHCHD5, CHD1L, CHD9, CHEK2, CHGB, CHMP5, CHRNA7, CIAO3, CIB2, CIBAR1-DT, CILK1, CISH, CLCF1, CLDN1, CLDN6, CLGN, CLOCK, CLTB, CLU,
CLUL1, CMC1, CMPK1, CMTR2, CNIH1, CNN3, CNNM3, CNPY1, CNPY2, CNR1, COBLL1, COCH, COG2, COG6, COG8, COIL, COL19A1, COL6A4P1, COL8A2, COL9A2, COMMD1, COMMD2, COMTD1, COQ10A, COQ10B,
COQ2, CORO1C, COX15, COX7B, COXFA4L2, CPE, CPEB3, CPNE4, CPSF1, CRACR2A, CRBN, CREB3, CREB3L4, CREM, CRIPT, CRLF3, CRTC3, CRYBB2P1, CSDE1, CSK, CSPP1, CSRNP2, CT45A1, CT45A6, CT62,
CTPS1, CTR9, CTSC, CUL5, CXCR5, CYB561D1, CYB5A, CYB5R4, CYBRD1, CYP2R1, CYP4V2, CYP7B1, CYRIB, DAB2, DAGLA, DBNDD1, DCBLD1, DCC, DCLRE1B, DCTN1, DCUN1D4, DDOST, DDX18, DDX20, DDX46,
DDX47, DDX52, DDX6, DEF6, DEF8, DEFB123, DENND1B, DENND4B, DENR, DET1, DFFB, DGAT1, DGAT2, DGKD, DHFR, DHRS11, DHRS13, DHRS7, DHTKD1, DHX34, DHX8, DIAPH1, DIP2B, DIRC3, DMAC2,
DNAAF1, DNAJC11, DNASE2, DNLZ, DNM1, DNMT3A, DOC2GP, DOCK4, DOCK6, DOCK8, DOK3, DOP1A, DPEP3, DPH2, DPH7, DPP8, DPP9, DPY19L1, DPY30, DRAM1, DRC2, DRG2, DTD1, DTWD2, DUSP11,
DUSP12, DUSP4, DYNC2H1, DYNC2I1, DYNLL1, DYNLT2, DYRK3, EAF2, EARS2, ECE2, ECHDC2, ECI1, EDAR, EDN1, EEA1, EEF1AKMT2, EEF2K, EFHD1, EHD1, EHD2, EHD3, EI24, EID2, EID2B, EIF1B,
EIF1B-AS1, EIF2B4, EIF2D, EIF2S1, EIF3F, EIF3G, EIF4E2, EIF4EBP3, EIF5B, ELAPOR2, ELMOD1, EMC9, EMID1, EML3, EML5, ENDOG, ENOSF1, ENOX1, ENPP4, ENTPD7, EOMES, EP300, EP400, EPDR1, EPHA1,
EPHB1, EPM2A, EPRS1, ERAP1, ERCC6, ERCC6L2-AS1, ERICH6, ERLIN2, ERMAP, ERMN, ERMP1, ERO1B, ERP29, ESF1, ESPL1, ESR1, ESS2, ETS2, EXD1, EXD3, EXOG, EXOSC1, EXOSC6, EXT2, EXTL3,
F13A1, F2R, F2RL3, F5, FABP5, FADS1, FADS2, FAF2, FAM131C, FAM133B, FAM161B, FAM162A, FAM168A, FAM171A2, FAM171B, FAM199X, FAM225A, FAM225B, FAM3C, FAM43A, FAM50B, FAM66B, FAM66C, FAM66D, FAM76A,
FAM78A, FAM86C2P, FAM8A1, FAN1, FANCA, FANCI, FANCL, FASN, FBXL8, FBXL9P, FBXO34, FBXO4, FBXO42, FBXO43, FBXO46, FBXO6, FBXO7, FBXW5, FCHO2, FCSK, FGD6, FGF9, FGFBP2, FGFR1, FGFR4,
FHIP2A, FHIT, FIBCD1, FIBP, FITM2, FKBP11, FLNB, FLRT3, FLT3LG, FMNL2, FNIP1, FNTB, FOSL2, FOXA3, FRA10AC1, FRG1, FRG1BP, FRMD4B, FRMD5, FRMD6-AS1, FRS3, FRY, FSCN1, FSD1L, FTSJ3,
FUCA1, FUT4, FUZ, FXN, FXR1, FXR2, FXYD7, FYN, FYTTD1, G6PC3, GAA, GAB1, GABPB2, GALK1, GALNT11, GALNT14, GALNT16, GALNT4, GAPVD1, GATA6, GATAD1, GATB, GCHFR, GDE1, GDF15,
GDPD1, GEM, GEMIN4, GFER, GFI1, GFM1, GGACT, GGNBP1, GGT7, GHITM, GIMAP2, GJC3, GK5, GLB1L3, GLIPR1L1, GLIPR1L2, GLOD4, GMFB, GMPS, GNAS, GNB1L, GNPDA2, GNPTAB, GOLIM4, GOLM1,
GOLPH3, GORASP1, GOSR1, GOT2, GPAT4, GPBP1L1, GPCPD1, GPKOW, GPR156, GPR160, GPR176, GPR3, GPR37, GPRC5A, GPRIN1, GPSM2, GPX8, GRAMD1C, GRIK4, GRK2, GRPR, GRSF1, GSDME, GSS, GSTA4,
GSTK1, GSTM4, GSTP1, GTF2F1, GTPBP10, GTPBP4, GTSE1, GUCY1B1, GUCY1B2, GUCY2EP, GUK1, GUSBP1, GUSBP4, GYG1, GYS1, H3C2, H4C4, HAAO, HACD1, HACL1, HACL2, HADHA, HADHB, HAUS7, HAX1,
HCG11, HCG25, HCK, HDDC3, HEATR5A, HEBP2, HECTD1, HECW2, HERC2P2, HEXIM2, HIBCH, HIC1, HIF1AN, HINT1, HINT3, HLCS, HM13, HMGB3P1, HMGN3, HMOX1, HMOX2, HMSD, HNRNPU, HNRNPUL1, HOMER1,
HOMER3, HOOK2, HOXC10, HPD, HPDL, HS1BP3, HS3ST1, HSBP1L1, HSCB, HSD17B12, HSD17B6, HSD3B7, HSDL1, HSDL2, HSF2, HSPA2, HSPH1, HTR1E, HTR7, HYAL3, HYCC1, HYCC2, HYKK, HYOU1, IARS1,
IBA57, ICAM1, ICE2, IDH3G, IER2, IER3, IFFO1, IFI27L2, IFI35, IFITM2, IFRD2, IFT38, IFT46, IGBP1, IGF1, IKZF3, IL10RA, IL12A, IL15RA, IL17D, IL1RAP, IL6R, IL6ST, ILF2, IMPDH2,
INKA2, INO80D, INPP5E, INPP5F, INSYN2B, INTS1, IPO9, IQCB1, IQGAP2, IRAG1-AS1, IRAK2, IRAK4, IRF9, IRS1, ISG20, ITFG1, ITGA1, ITGA10, ITGAV, ITGB3, ITGB4, ITM2C, ITPK1, IZUMO4, JADE1,
JADE2, JAGN1, JAK2, JDP2, JSRP1, JUP, KANK1, KAT2B, KAT5, KAT6B, KCNH4, KCNJ11, KCNQ1OT1, KCNT1, KCNV1, KCTD18, KCTD19, KCTD6, KDELR1, KDM1A, KDM3B, KHDC1, KHDC4, KIAA0040, KIAA1191,
KIAA1328, KIF15, KIF20B, KIF21A, KIF22, KIF2C, KIF9-AS1, KIFAP3, KIFBP, KITLG, KIZ, KLHDC2, KLHDC9, KLHL24, KLHL27, KLRG2, KREMEN2, KRI1, KRIT1, KRT20, KRTCAP2, KYAT1, KYNU, LAMC3, LAMTOR1,
LAMTOR5, LBH, LBX2, LCN10, LDB1, LENG1, LIMK2, LIN7C, LINC00240, LINC00466, LITAF, LIX1, LMBR1L, LMBRD1, LMNB2, LMO1, LMTK2, LOH12CR2, LPGAT1, LRFN2, LRIF1, LRIG3, LRRC20, LRRC36, LRRC41,
LRRC4C, LRRC59, LRRC71, LRRC8A, LRRC8C, LRRC8C-DT, LRRTM3, LRWD1, LSM11, LSM4, LUC7L2, LXN, LYPLAL1, MACC1, MACROD1, MAGT1, MALAT1, MALL, MAML2, MAN2A1, MAP2, MAP2K1, MAP2K7, MAP3K1, MAP3K10,
MAP3K20, MAP3K5, MAP3K6, MAP3K8, MAP4K4, MAP4K5, MAP6D1, MAP7, MAPK14, MAPK1IP1L, MAPKBP1, MAPT, MARCHF3, MARCHF5, MARCHF7, MARS1, MARVELD2, MARVELD3, MAT2A, MAT2B, MATR3, MB, MB21D2, MBD1, MBD2,
MBLAC1, MBLAC2, MCFD2, MCIDAS, MCM10, MCM3AP-AS1, MDC1, MDFIC, MDM2, MDP1, MEAF6, MEAK7, MECR, MED12L, MED17, MED23, MED4, MELTF, MELTF-AS1, MEST, MESTIT1, METAP1, METTL2A, METTL2B, METTL5,
MFSD11, MGAT2, MICAL1, MICAL3, MIEN1, MIF4GD, MILIP, MIMS1, MINDY2, MIPEP, MIR100HG, MIR1281, MIR130A, MIR1322, MIR138-1, MIR145, MIR150, MIR152, MIR155HG, MIR184, MIR1915, MIR22, MIR2277, MIR301B, MIR3185,
MIR3196, MIR330, MIR3661, MIR3939, MIR449C, MIR4521, MIR4645, MIR4697, MIR636, MIR663A, MIS18BP1, MKNK1, MKNK2, MKS1, MLEC, MLKL, MLLT11, MMAA, MMP10, MND1, MNMIP1, MOB1B, MOB2, MOB3A, MOB3B,
MOGS, MORF4L2, MORN4, MOXD1, MPPED2, MREG, MRM1, MRM3, MRPL16, MRPL17, MRPL23, MRPL34, MRPL38, MRPL39, MRPL44, MRPL58, MRPS2, MRPS30, MRPS33, MS4A15, MSL1, MSN, MT1DP, MTCH2, MTDH,
MTERF1, MTFMT, MTG1, MTHFD1L, MTIF2, MTMR6, MTMR9, MTMR9LP, MUS81, MYBL1, MYC, MYCBP, MYCBPAP, MYH10, MYH11, MYH7B, MYO18A, MYO19, MYO1D, MYO5A, MYSM1, MZT2B, N4BP2, NAA20, NAA80,
NAAA, NABP2, NADK2, NAE1, NANP, NAT10, NBL1, NBN, NBPF10, NCAPG2, NCBP2, NCEH1, NCKAP1, NCKAP1L, NCKIPSD, NCOA3, NCOA4, NCOA5, NCOR1, NDC1, NDST3, NDUFA6, NDUFA7, NDUFAB1, NDUFAF4,
NDUFB10, NDUFB11, NDUFB3, NDUFB7, NDUFV1, NECAP2, NEDD4, NEGR1, NEK5, NELFA, NEURL2, NEURL3, NEXMIF, NFKBIA, NFKBIL1, NFU1, NGFR, NGLY1, NHEJ1, NHLRC1, NID1, NIP7, NIPAL3, NIPSNAP3B, NIT2,
NKIRAS1, NLE1, NLRP1, NLRX1, NMB, NME1-NME2, NMT2, NMU, NMUR1, NOB1, NOC3L, NOL11, NOL7, NOL9, NOM1, NOMO1, NOMO3, NOP10, NOXA1, NPL, NPM2, NPPC, NPY1R, NR2C1, NR4A3,
NR6A1, NRG2, NSG2, NSL1, NSMCE1, NSMCE2, NSMCE4A, NTAN1, NTHL1, NTRK2, NTS, NUDCD3, NUDT17, NUDT22, NUDT3, NUP160, NUP43, NUP50, NUP85, NUS1, NXPH1, NXPH3, OAT, OAZ1, OCIAD2,
OCRL, ODAD1, ODAD3, ODAD4, OLFML2A, OLFML3, OMA1, OR2L13, OS9, OSBPL3, OSBPL7, OSGEPL1, OTUD3, OTUD7B, OVCA2, OXR1, OXSM, OXTR, P2RX4, P2RY2, P4HA1, P4HTM, PABIR1, PABPC4, PAFAH1B1,
PAFAH2, PAH, PAIP2, PAK1, PAK6, PALM3, PANK2, PARK7, PARL, PARM1, PARP1, PARP14, PARP3, PAXBP1, PBLD, PCBP2, PCCB, PCDHB10, PCDHGA11, PCDHGA12, PCDHGA2, PCDHGA4, PCDHGB7, PCDHGC3, PCGF5,
PCM1, PCNA, PCNX1, PCP4, PCSK5, PCTP, PDCD11, PDE4A, PDGFD, PDGFRL, PDIK1L, PDLIM1, PDLIM2, PDRG1, PDS5A, PDS5B, PDSS2, PDZD9, PEG10, PELI1, PEX1, PFDN4, PFKFB2, PGAM1, PGAP3,
PGBD2, PGLS, PHAX, PHC3, PHKB, PHKG1, PHLDA1, PHTF2, PIGC, PIGF, PIGH, PIGO, PIGW, PIK3CD, PIK3IP1, PIN1, PINK1, PIP4P2, PIP5K1C, PIR, PISD, PKIG, PKN2, PKN3, PKNOX2,
PLCB3, PLCXD2, PLEKHA8P1, PLEKHJ1, PLOD3, PLPP3, PLPP6, PLXNB3, PMPCB, PNPLA4, PNRC1, PODNL1, POFUT1, POFUT3, POLDIP3, POLE2, POLE3, POLH, POLM, POLR1F, POLR2C, POLR2D, POLR2F, POLR2H, POLR2J,
POLR2J2, POLR2J3, POLR2J4, POLR3B, POLR3E, POM121, POU2AF1, POU2F1, PPA2, PPARD, PPIB, PPIF, PPIH, PPIL6, PPM1F, PPM1K, PPM1N, PPME1, PPOX, PPP1R14A, PPP1R37, PPP1R3A, PPP1R7, PPP2CB, PPP6C,
PPT1, PRAME, PRDM1, PRDX3, PRDX5, PRELID1, PRICKLE2, PRICKLE3, PRKAA1, PRKAB2, PRKAG1, PRKCG, PRKCH, PRKCQ, PRPF18, PRPF40B, PRPF6, PRR14, PRR23B, PRRC2C, PRSS30P, PRSS50, PRTFDC1, PSAP, PSMB4,
PSMB7, PSMC3IP, PSMD1, PSMD11, PSMD3, PSMD6, PSMD8, PSMD9, PSTPIP2, PTGER1, PTGS2, PTPN18, PTPN9, PTPRE, PTPRU, PUS7, PUS7L, PWWP2A, PXDC1, PXK, PXN, PXYLP1, PYGO2, QDPR, QRFP,
QSER1, R3HCC1, RAB11A, RAB12, RAB14, RAB18, RAB1A, RAB21, RAB24, RAB2B, RAB39B, RAB3IP, RAB6A, RAB9A, RABGGTA, RAD51D, RADIL, RALGAPA1, RANBP9, RAP1B, RAPGEF3, RARS1, RASGRP1, RAX, RBBP6,
RBM10, RBM15B, RBM17, RBM19, RBM25, RBM34, RBM45, RBM48, RBPJ, RBPJL, RCAN2, RCBTB2, REEP5, RELT, REPS1, RERG, RETREG2, RFFL, RGMB, RGPD5, RGPD8, RGS20, RGS6, RGS9, RHCG,
RHOC, RHOT1, RHOT2, RIDA, RIF1, RIMS1, RINT1, RMDN1, RNASE8, RND1, RND3, RNF123, RNF135, RNF141, RNF144A, RNF146, RNF150, RNF214, RNF216, RNF216P1, RNF224, RNF39, RNF43, RNF7, RNLS,
RNPC3, RNU4ATAC, ROM1, ROR1, RP9P, RPGR, RPIA, RPL10A, RPL11, RPL22L1, RPL23AP82, RPL26, RPL26L1, RPL36, RPL36A, RPL36A-HNRNPH2, RPL38, RPL5, RPLP0, RPP14, RPP40, RPRM, RPS15, RPS20, RPS28,
RPS3A, RPS4X, RPSA2, RRAGA, RRP1, RRP12, RRS1, RSAD1, RSBN1L, RSF1, RSL24D1, RSPH3, RTN3, RTN4R, RUBCN, RUBCNL, RUFY4, RUSC2, RWDD3, S1PR4, SAAL1, SACK1D, SAE1, SAR1B, SARAF,
SAT1, SCAF11, SCAF8, SCAI, SCAMP1, SCAP, SCARA5, SCARB1, SCARNA2, SCD5, SCG2, SCN2A, SCN3A, SCNN1G, SCO1, SCO2, SCRN2, SDC1, SDHAP3, SDHD, SEC14L1, SEC23A, SEC62, SECISBP2L, SELENOT,
SELENOV, SELL, SELPLG, SEMA3G, SEMA4B, SEMA5B, SEPTIN2, SERTAD2, SETD1A, SF3A3, SF3B5, SFI1, SGCE, SGF29, SGPL1, SGTA, SH3BGRL3, SH3GL1, SH3GLB1, SH3KBP1, SH3RF1, SHC4, SHOC2, SIPA1, SIRT1,
SIRT3, SIRT4, SIRT5, SKA3, SKIL, SLAIN2, SLC11A2, SLC12A2, SLC13A2, SLC13A5, SLC14A2, SLC16A1, SLC16A14, SLC16A9, SLC17A9, SLC19A2, SLC20A1, SLC25A15, SLC25A22, SLC25A37, SLC25A38, SLC25A4, SLC25A44, SLC25A48, SLC25A5-AS1,
SLC25A51, SLC26A6, SLC27A2, SLC29A3, SLC2A11, SLC2A5, SLC2A8, SLC30A5, SLC30A9, SLC31A2, SLC35B4, SLC35E2B, SLC36A1, SLC37A2, SLC37A4, SLC39A1, SLC39A6, SLC48A1, SLC50A1, SLC5A10, SLC60A2, SLC61A1, SLC9A1, SLC9A4, SLC9A5,
SLC9A8, SMAD3, SMAGP, SMARCC2, SMARCD1, SMC3, SMCHD1, SMCP, SMPD2, SMTNL2, SMYD3, SNAI1, SNAI3-AS1, SNAPC5, SNAR-G1, SNAR-G2, SNAR-H, SNHG11, SNHG20, SNHG4, SNHG7, SNORA17A, SNORA52, SNORD100, SNORD111B,
SNORD1C, SNORD32A, SNORD50A, SNRPD1, SNRPE, SNRPF, SNX10, SNX13, SNX16, SNX17, SNX18, SNX19, SOAT1, SOCS2, SOCS4, SORL1, SP4, SPAST, SPATA20, SPATA2L, SPATS2, SPECC1, SPEF1, SPEF2, SPG11,
SPHK2, SPIN2B, SPINK2, SPOCD1, SPOCK1, SPRYD4, SPRYD7, SPTSSB, SREK1IP1, SRGAP3, SRP9, SRRM3, SRSF3, SRSF4, SRSF9, SRXN1, SSBP1, SSNA1, SSRP1, ST13, ST3GAL5, ST6GALNAC2, STAG1, STAG2, STAG3L4,
STAM2, STAMBPL1, STARD10, STARD3, STARD7, STARD9, STAU2, STEAP1, STEAP1B, STIM2, STIP1, STK4, STOML1, STX8, STXBP3, STYK1, SUFU, SUGT1P3, SULF2, SUMF2, SUPT3H, SV2B, SVIL, SVIP, SYCE3,
SYN1, SYNM, SYPL1, SYS1, SYS1-DBNDD2, SYTL1, TAB1, TACR1, TADA1, TAF12, TAF13, TAF1B, TAF1C, TAFA2, TALDO1, TAMM41, TATDN3, TBC1D14, TBC1D16, TBC1D20, TBC1D25, TBCA, TBL2, TBPL1, TBX1,
TBX21, TBX6, TBXAS1, TCAM1P, TCERG1, TCHP, TCL1A, TCTN3, TDRD7, TDRKH, TESK2, TEX22, TEX261, TFAM, TGFA, TGM2, THAP2, THAP3, THAP8, THOC2, THOC5, THSD1P1, THUMPD1, TIAM1, TIGD1,
TIGD4, TIGD7, TIMCC, TIMM8B, TIMP2, TIPARP-AS1, TIPRL, TK1, TLCD1, TLCD5, TLE3, TLL2, TLN1, TLR1, TLR10, TLR2, TLR6, TM2D3, TM7SF3, TMBIM1, TMC5, TMC7, TMCO1, TMCO6, TMED1,
TMED3, TMED8, TMEM106A, TMEM106C, TMEM107, TMEM116, TMEM120A, TMEM128, TMEM131L, TMEM134, TMEM150A, TMEM170A, TMEM179B, TMEM18, TMEM184A, TMEM205, TMEM208, TMEM219, TMEM221, TMEM242, TMEM272, TMEM35B, TMEM41A, TMEM44, TMEM51,
TMEM65, TMOD3, TMOD4, TMSB10, TMSB4X, TMT1B, TMTC4, TMX1, TMX4, TNFRSF10A, TNFRSF10C, TNFRSF11A, TNFRSF14, TNFRSF21, TNR, TOMM20L, TOMM22, TOMM34, TOMM6, TOMM7, TONSL, TOR2A, TOX4, TP53I11, TPD52L1,
TPGS2, TPH2, TPST1, TPTE2P6, TRA2B, TRAF1, TRAF6, TRAIP, TRAM1, TRAPPC3, TRAPPC5, TRAPPC6A, TRAPPC6B, TRIB3, TRIM14, TRIM3, TRIM37, TRIM59, TRIM61, TRIOBP, TRMT11, TRMT2A, TRPC2, TRPC4AP, TRPT1,
TSC22D3, TSEN2, TSFM, TSLIG3C, TSNAXIP1, TSPAN16, TSPAN6, TSSK3, TTC21A, TTC33, TTC5, TTC7B, TTLL4, TTPAL, TUBA8, TUBBP5, TUBE1, TUBG1, TUBGCP5, TUBGCP6, TUFM, TWSG1, TXLNB, TXNRD1, TYSND1,
U2AF1, UBA6, UBAC1, UBAC2, UBASH3B, UBE2L6, UBE2O, UBE2Q2P1, UBE2Z, UBE3D, UBFD1, UBL7, UBQLN4, UBR3, UBR7, UBTD2, UBXN2B, UBXN4, UCHL5, UCK2, ULK3, UNC79, UQCRC1, UQCRH, USP15,
USP2, USP20, USP38, USP4, USP51, UTP23, UTP25, UTP6, VAMP1, VCF1, VCF2, VEZT, VIRMA, VPS13A, VPS13C, VPS13D, VPS18, VPS25, VPS36, VPS37D, VPS4A, VPS8, VRK2, VTI1A, VWA2,
WASHC5, WBP11, WBP2, WDFY2, WDHD1, WDR27, WDR33, WDR41, WDR62, WDR70, WDR82, WFDC10A, WIF1, WIPF2, WRAP73, WRNIP1, WWOX, XKR8, XPO5, XPR1, XRN2, XTBD1, XYLB, YDJC, YIF1A,
YKT6, YLPM1, YME1L1, YTHDC2, YTHDF2, ZBBX, ZBTB33, ZBTB45, ZC3H10, ZC3H12C, ZC3H12D, ZC3H13, ZC3H14, ZC3H7A, ZC3H7B, ZC4H2, ZCCHC3, ZCCHC4, ZCCHC9, ZDHHC1, ZDHHC16, ZDHHC6, ZDHHC7, ZEB2, ZFAND4,
ZFC3H1, ZFP36L1, ZFP64, ZGPAT, ZKSCAN7, ZKSCAN8, ZNF100, ZNF114, ZNF133, ZNF140, ZNF184, ZNF205-AS1, ZNF211, ZNF212, ZNF219, ZNF221, ZNF234, ZNF25, ZNF251, ZNF256, ZNF264, ZNF266, ZNF268, ZNF280C, ZNF282,
ZNF3, ZNF326, ZNF337, ZNF34, ZNF341, ZNF346, ZNF354A, ZNF354B, ZNF385A, ZNF398, ZNF416, ZNF417, ZNF425, ZNF462, ZNF497, ZNF512, ZNF546, ZNF548, ZNF554, ZNF555, ZNF568, ZNF585B, ZNF589, ZNF593, ZNF594,
ZNF600, ZNF607, ZNF611, ZNF620, ZNF627, ZNF638, ZNF649, ZNF674, ZNF691, ZNF746, ZNF75A, ZNF761, ZNF764, ZNF765, ZNF767P, ZNF771, ZNF772, ZNF783, ZNF785, ZNF786, ZNF805, ZNF814, ZNF829, ZNF843, ZNHIT1,
ZNHIT6, ZNRF2, ZRANB2, ZSCAN12

Experiment (factor, cell type, genome): CTCF GM06990 HG19
